Organism: Homo sapiens
Source: Enrichr library PheWeb 2019
Set type: genes mapped to variants associated with a trait
Resource: http://pheweb.sph.umich.edu/

Genes (19):
CWC27, GRIK3, POGK, LINGO2, NOX3, PHEX, HRAS, LRRC56, SPATA31F1, USP7, PLXNA4, ITSN2, GPC5, CDYL2, PATJ, TMEM132B, HTR2A, NCKAP5, EPHB1

Gene set: Dysthymic disorder
